Organism: Mus musculus
Source: Gene Ontology annotations
Aspect: biological process
Evidence codes: IMP mutant phenotype

Genes annotated directly (1):
- Crbn (cereblon): involved in, IMP (directly positively regulates memory) PMID:29530986

GO term: negative regulation of large conductance calcium-activated potassium channel activity
Any process that stops, prevents or reduces the frequency, rate or extent of large conductance calcium-activated potassium channel activity.
Identifier: GO:1902607
Synonyms: down regulation of BK calcium-activated potassium channel activity; down regulation of BK KCa channels; down regulation of large conductance calcium-activated potassium channel activity; down regulation of large conductance KCa channels; down-regulation of BK calcium-activated potassium channel activity; down-regulation of BK KCa channels
Parent terms: is a negative regulation of potassium ion transmembrane transporter activity
